Organism: Aspergillus nidulans FGSC A4
Source: Gene Ontology annotations
Aspect: molecular function
Evidence codes: IBA biological aspect of ancestor; IEA electronic annotation

Genes annotated directly (1):
- ANIA_01706: enables, IBA; IEA

GO term: glutaminyl-peptide cyclotransferase activity
Catalysis of the reaction: N-terminal L-glutaminyl-[peptide] = N-terminal 5-oxo-L-prolyl-[peptide] + NH4+.
Identifier: GO:0016603
Parent terms: is a aminoacyltransferase activity; is a catalytic activity, acting on a protein
